Curated Gene Ontology annotations of one organism
Evidence codes: ISS sequence or structural similarity

protein serine kinase activity (molecular function, GO:0106310)
- HOG1 (Mitogen-activated protein kinase HOG1): enables, ISS

Organism: Blumeria graminis
